# lipase activity

Organism: Pseudomonas aeruginosa PAO1
Source: Gene Ontology annotations
Aspect: molecular function
Evidence codes: IBA biological aspect of ancestor; IDA direct assay; IEA electronic annotation

Catalysis of the hydrolysis of a lipid.

Genes annotated directly (7):
- plcB (phospholipase C): enables, IDA PMID:15306013
- plcH (hemolytic phospholipase C): enables, IDA PMID:2120196; IEA
- lipC (lipase LipC): enables, IDA PMID:10564475
- plcN (non-hemolytic phospholipase C): enables, IDA PMID:2120196; IEA
- lipA (lactonizing lipase): enables, IDA PMID:1748875; IDA PMID:3096967
- estA (esterase): enables, IEA
- plpD (patatin-like protein): enables, IDA PMID:20192961

Genes annotated directly: enables, IBA (7):
PA3301, estX, PA1621, PA1291, PA0308, PA1239, PA2540

Further genes annotated to more specific terms (10):
- PA0368 (hypothetical protein)
- PA3727 (hypothetical protein)
- PA3586 (hydrolase)
- pldA (phospholipase D)
- phaD (poly(3-hydroxyalkanoic acid) depolymerase)
- PA3750 (hypothetical protein)
- PA5089 (hypothetical protein)
- PA1887 (hypothetical protein)
- PA2098 (esterase)
- tesA (esterase TesA)

Identifier: GO:0016298
Parent terms: is a hydrolase activity, acting on ester bonds
Child terms with annotated genes: triacylglycerol lipase activity (4); monoacylglycerol lipase activity (1); phospholipase activity (9)
